Pathway: Etodolac Action Pathway
Species: Rattus norvegicus
Database: PathWhiz, Enrichment Map gene sets
Identifier: PW000129
Note: members projected from human orthologs

Genes (25):
Akr1c3, Alox12, Alox12b, Alox15, Alox15b, Alox5, Cbr1, Cyp2b2, Cyp2e1, Cyp2j4, Cyp2u1, Cyp4f17, Cyp4f18, Cyp4f4, Ephx2, Gpx1, Lta4h, Ltc4s, Prxl2b, Ptgds, Ptges, Ptgis, Ptgs1, Ptgs2, Tbxas1
